O-phospho-L-serine:2-oxoglutarate transaminase activity
Bos taurus, Gene Ontology annotations

Catalysis of the reaction: O-phospho-L-serine + 2-oxoglutarate = 3-phosphonooxypyruvate + L-glutamate.

Identifier: GO:0004648
Synonyms: O-phospho-L-serine:2-oxoglutarate aminotransferase activity
Parent terms: is a transaminase activity
Aspect: molecular function
Evidence codes: IBA biological aspect of ancestor; IEA electronic annotation

Genes annotated directly (1):
- PSAT1 (phosphoserine aminotransferase 1): enables, IEA; IBA
